Organism: Homo sapiens
Source: Harmonizome dataset TargetScan Predicted Conserved microRNA Targets
Set type: microRNA
Association: target gene-microRNA associations predicted using conserved miRNA seed sequences
Measurement: association by computational motif search

Genes (65):
- SOX12 (SRY-box transcription factor 12)
- WNT1 (Wnt family member 1)
- SCRT1 (scratch family transcriptional repressor 1)
- ABHD8 (abhydrolase domain containing 8)
- UNC13A (unc-13 homolog A)
- NOL6 (nucleolar protein 6)
- JUN (Jun proto-oncogene, AP-1 transcription factor subunit)
- ADGRL1 (adhesion G protein-coupled receptor L1)
- OLIG1 (oligodendrocyte transcription factor 1)
- MELTF (melanotransferrin)
- RBBP8NL (RBBP8 N-terminal like)
- PDGFB (platelet derived growth factor subunit B)
- ASPNAT (aspartate N-acetyltransferase)
- SIT1 (signaling threshold regulating transmembrane adaptor 1)
- NAPA (NSF attachment protein alpha)
- ISOC2 (isochorismatase domain containing 2)
- ARCN1 (archain 1 coat protein complex I subunit delta)
- HSF4 (heat shock transcription factor 4)
- NWD1 (NACHT and WD repeat domain containing 1)
- VAMP2 (vesicle associated membrane protein 2)
- TGM2 (transglutaminase 2)
- INKA2 (inka box actin regulator 2)
- KCNN4 (potassium calcium-activated channel subfamily N member 4)
- FBXO24 (F-box protein 24)
- NCDN (neurochondrin)
- NECTIN1 (nectin cell adhesion molecule 1)
- ZNF385A (zinc finger protein 385A)
- CRTC1 (CREB regulated transcription coactivator 1)
- ALX4 (ALX homeobox 4)
- PRSS8 (serine protease 8)
- RNF40 (ring finger protein 40)
- PLPP7 (phospholipid phosphatase 7 (inactive))
- MNT (MAX network transcriptional repressor)
- SND1 (staphylococcal nuclease and tudor domain containing 1)
- COG5 (component of oligomeric golgi complex 5)
- GRIK5 (glutamate ionotropic receptor kainate type subunit 5)
- EVA1B (eva-1 homolog B)
- PRR12 (proline rich 12)
- NXPE3 (neurexophilin and PC-esterase domain family member 3)
- PRCD (photoreceptor disc component)
- JUNB (JunB proto-oncogene, AP-1 transcription factor subunit)
- PPFIA3 (PPFI scaffold protein A3)
- NHSL3 (NHS like 3)
- KMT2D (lysine methyltransferase 2D)
- FBXO41 (F-box protein 41)
- SLCO2B1 (solute carrier organic anion transporter family member 2B1)
- TCEANC2 (transcription elongation factor A N-terminal and central domain containing 2)
- AAK1 (AP2 associated kinase 1)
- NBEAL2 (neurobeachin like 2)
- LINC01465 (long independently transcribed non-coding RNA 1465)
- FBXO45 (F-box protein 45)
- SP7 (Sp7 transcription factor)
- MED29 (mediator complex subunit 29)
- RASL10B (RAS like family 10 member B)
- CPLX2 (complexin 2)
- ANKRD52 (ankyrin repeat domain 52)
- ZBTB7B (zinc finger and BTB domain containing 7B)
- FKBP5 (FKBP prolyl isomerase 5)
- PLEKHM3 (pleckstrin homology domain containing M3)
- NEUROD2 (neuronal differentiation 2)
- NFIX (nuclear factor I X)
- NCS1 (neuronal calcium sensor 1)
- ARHGAP35 (Rho GTPase activating protein 35)
- CCDC85C (coiled-coil domain containing 85C)
- CCDC97 (coiled-coil domain containing 97)

Set: hsa-miR-4488
Link: http://www.targetscan.org/cgi-bin/targetscan/vert_70/targetscan.cgi?mirg=hsa-miR-4488
